# CTCF_G1E_mm9_1

Organism: Mus musculus (genes given as human orthologs)
Source: Harmonizome dataset ENCODE Transcription Factor Binding Site Profiles
Set type: transcription factor binding site profile
Association: gene-transcription factor binding site profile associations by binding of transcription factor near transcription start site of gene in cell line
Measurement: transcription factor DNA-binding by ChIP-seq

Genes (1977):
AAAS, AADAT, AAMDC, AANAT, AARS2, ABCA1, ABCA2, ABCA3, ABCB8, ABCC10, ABCC5, ABCC8, ABHD14A, ABHD14B, ABHD18, ABHD5, ABHD8, ABLIM3, ABR, ABT1, ABTB2, ACADVL, ACBD4, ACCSL, ACHE,
ACRBP, ACSS2, ACTB, ACTR1A, ACTR1B, ACYP1, ADAM9, ADAMTSL5, ADAR, ADCK5, ADCY7, ADGRF3, ADHFE1, ADK, ADNP, ADPRHL1, ADPRS, ADRA2A, ADRA2B, ADRM1, ADSL, ADSS1, AFMID, AGFG1, AGO1,
AGO2, AHCYL1, AHSA1, AIP, AIRE, AJM1, AKAP14, AKAP8L, AKR7A2, AKT1, ALDH16A1, ALDH18A1, ALDH5A1, ALDH7A1, ALDH8A1, ALG10B, ALG5, ALKBH2, ALKBH4, ALKBH7, ALOX12P2, ALPK1, ALS2, AMH, AMIGO3,
AMN, AMZ2, ANGPT1, ANGPT4, ANGPTL6, ANKLE1, ANKRD13B, ANKRD13D, ANKRD2, ANKRD39, ANKRD46, ANKRD52, ANKRD6, ANP32B, AOC2, AOX1, AP1B1, AP1M1, AP1M2, AP3M1, AP4E1, AP5B1, AP5S1, APBA1, API5,
APLF, APMAP, APOA1, APOB, APOBEC2, APOBEC3B, APOL2, APOLD1, APOO, AQR, ARF5, ARHGAP39, ARHGAP9, ARHGDIA, ARHGEF16, ARHGEF39, ARID2, ARID3A, ARK2N, ARL2, ARL5C, ARL8B, ARMC5, ARMC7, ARMC9,
ARPC3, ARPC5, ARRB2, ARRDC1, ARRDC2, ARRDC3, ART4, ARTN, ASB16, ASB4, ASB6, ASCL5, ASF1B, ASGR1, ASIC1, ASL, ASPNAT, ATAD1, ATAD2B, ATG101, ATG9B, ATL1, ATMIN, ATOH8, ATOSA,
ATOSB, ATP5F1B, ATP5MC2, ATP5ME, ATP5MJ, ATP6V0D1, ATP6V0E2, ATP6V1D, ATP6V1G2, ATP7A, ATP8B2, ATXN1, ATXN2L, ATXN7L1, AURKAIP1, AVL9, AZI2, B3GALT6, B3GAT2, B3GLCT, B3GNT8, B3GNT9, B4GALNT1, B4GALT7, B9D1,
BACC1, BAK1, BAMBI, BAZ1B, BAZ2A, BBC3, BBS1, BBS10, BCAS2, BCL2, BCL2L1, BCL6B, BCLAF3, BDH2, BECN1, BEST1, BHLHE40, BICDL2, BLOC1S3, BLOC1S4, BLTP2, BLVRB, BMS1, BNIP2, BOLA2,
BOLA3, BPI, BPTF, BRD7, BRK1, BSG, BTBD18, BTBD6, BTG1, BTNL10P, BUD13, BYSL, C11orf16, C11orf86, C16orf46, C16orf90, C1orf35, C1orf52, C1QA, C1QBP, C1R, C1RL, C22orf23, C2CD4B, C2orf42,
C4orf46, C6orf89, C8orf82, C9orf40, CA13, CAB39, CABIN1, CABP1, CACNA1S, CACNB3, CACYBP, CALCOCO2, CAMTA2, CARM1, CARS2, CASKIN2, CASP2, CASTOR1, CATSPERZ, CBFA2T3, CBL, CBLC, CBY1, CCDC102A, CCDC110,
CCDC124, CCDC126, CCDC137, CCDC142, CCDC186, CCDC191, CCDC59, CCDC71L, CCDC73, CCDC83, CCDC88C, CCDC97, CCIN, CCNA2, CCNY, CCP110, CCR10, CCR4, CCT6B, CCT7, CD276, CD2BP2, CD300LG, CD55, CD6,
CD7, CDC123, CDC14A, CDC16, CDC34, CDC42BPG, CDC42EP2, CDC42EP4, CDC73, CDH10, CDH24, CDIPT, CDK17, CDK18, CDK2AP2, CDK5RAP1, CDK5RAP3, CDK6, CDK9, CDKL4, CEBPB, CELF1, CELF5, CEMIP2, CENATAC,
CENPB, CENPC, CENPS, CEP120, CEP164, CEP70, CEP76, CEP85, CERCAM, CFAP210, CFAP276, CFAP52, CFAP68, CFAP77, CFAP97D1, CGNL1, CHADL, CHCT1, CHD1L, CHD9, CHEK2, CHMP1A, CHP1, CHRM1, CIAO3,
CIBAR2, CIDEB, CIMIP5, CIPC, CIROZ, CIZ1, CLCN2, CLCN4, CLDN20, CLEC4G, CLPB, CLU, CNEP1R1, CNIH1, CNN2, CNNM2, CNNM3, CNNM4, CNPPD1, CNTNAP1, COASY, COG1, COG2, COIL, COL13A1,
COL14A1, COL1A1, COL26A1, COL9A2, COMMD1, COMTD1, COPG1, COPS5, COPS7A, COQ2, CORO1C, CORO2A, COX14, COX15, COX19, COX6A1, COXFA4L2, CPED1, CPLANE2, CPSF1, CPSF7, CPT1A, CPZ, CRB2, CRB3,
CRBN, CREBL2, CRH, CRISP2, CRK, CRLS1, CROCC, CRYBA2, CRYZ, CSDC2, CSF3, CSHL1, CSK, CSMD3, CSNK2A2, CSPP1, CSTL1, CTC1, CTCF, CTDSP1, CTHRC1, CTSO, CTXN1, CUEDC2, CUL5,
CUTC, CXCR1, CXXC1, CYB561D1, CYBRD1, CYP1A1, CYP1B1, CYP21A2, CYP2W1, CYREN, CYTH4, DACT3, DALRD3, DAND5, DAPK2, DAPK3, DAZAP2, DBNL, DCTN1, DCTPP1, DDAH2, DDIAS, DDO, DDR1, DDX18,
DDX20, DDX24, DDX41, DDX46, DDX47, DECR2, DEF8, DENND10, DENND2B, DENND4B, DENND6B, DENR, DET1, DGAT1, DGCR6, DGKE, DGKZ, DHFR, DHRS1, DHRS13, DHRS4, DHX16, DHX34, DHX58, DHX8,
DHX9, DIAPH1, DIP2A, DIP2B, DIPK1A, DLK2, DLX2, DNAH1, DNAH2, DNAJB14, DNAJB2, DNAJB5, DNAJB9, DNAJC11, DNAJC22, DNER, DNM1, DNMBP, DNMT3L, DNPEP, DOK4, DOP1A, DPH7, DPP8, DPYSL5,
DRC10, DRC12, DRC2, DSCR8, DSTYK, DTD1, DTL, DTWD2, DTX3L, DTYMK, DUOXA1, DUS3L, DUSP1, DUSP12, DUSP13B, DUSP16, DUSP23, DUSP28, DUSP3, DVL2, DYNC1LI2, DYNLT2, DYNLT5, ECHDC1, ECT2L,
EDAR, EDN1, EDRF1, EEF1A1, EEF2, EEF2KMT, EEIG2, EFCAB6, EFNA1, EFNA4, EFNB1, EFNB2, EGR1, EGR2, EHBP1L1, EHD1, EHD2, EID2, EID2B, EIF2AK1, EIF2B4, EIF2S1, EIF3F, EIF3G, ELAPOR1,
ELF3, ELF4, ELN, ELOB, ELP6, EMC8, EMILIN2, EMP3, ENDOV, ENOPH1, ENTPD6, EP400, EPHA1, EPHB1, EPHB6, ERAP1, ERBB3, ERCC1, ERCC4, ERCC5, ERFE, ERH, ERLIN2, ERMARD, ERMP1,
ERP27, ESCO1, ESPN, ESR2, ESS2, ETFDH, ETS2, ETV2, EXD1, EXOG, EXOSC6, EXOSC8, EXT2, EXTL3, FAAP100, FAAP20, FABP12, FADD, FADS2, FAF2, FAM131B, FAM133B, FAM161A, FAM167B, FAM171A2,
FAM174C, FAM178B, FAM187B, FAM220A, FAM227A, FAM241B, FAM3C, FAM50B, FAM89B, FANCA, FANCC, FANCE, FBL, FBP2, FBXL15, FBXL22, FBXL6, FBXO33, FBXO34, FBXO42, FBXO43, FBXO6, FBXO7, FCHO2, FCHSD2,
FDXACB1, FEM1A, FERMT3, FERRY3, FES, FFAR1, FGF19, FHIP2A, FIG4, FIMP1, FITM2, FKBP2, FKTN, FLT3LG, FMC1, FMOD, FNDC8, FNDC9, FNTB, FOXA1, FOXD2, FOXS1, FPGS, FRG1, FRMD6,
FTO, FUCA1, FUT7, FXR2, FZD5, GAA, GABPB2, GADD45B, GADD45G, GADD45GIP1, GALNT10, GALP, GALT, GARIN1A, GAS1, GAS2L1, GASK1B, GATA3, GATB, GBP3, GCC1, GCLC, GCLM, GDA, GDF15,
GDF5, GEMIN4, GET1, GFI1B, GFM1, GGA1, GGT7, GIGYF1, GIMAP3P, GIMAP8, GINS4, GIPC3, GJC2, GLI1, GLIPR1L1, GLIPR2, GLOD5, GLYCTK, GMFG, GNAI3, GNAT1, GNG10, GNG7, GNG8, GNL3L,
GNMT, GNPDA1, GNPTAB, GOLGA2, GOLGB1, GON7, GORASP2, GOSR1, GOT1L1, GOT2, GPAA1, GPR107, GPR108, GPR157, GPR160, GPRASP2, GPRC5B, GPS2, GRHPR, GRIFIN, GRIK5, GRINA, GRK2, GRK4, GRK5,
GRM8, GRN, GTF2H2, GTF3C6, GTPBP10, GTSF1L, GUCA1B, GUCY1B2, GVINP1, GYS1, GZF1, H1-6, H2AC13, H2AC25, H2AZ1, H2BC13, H2BC26, H3-3A, H3-3B, H4C11, H4C3, H6PD, HAPLN2, HASPIN, HAUS4,
HBQ1, HCN3, HCRT, HCRTR1, HDAC1, HDAC10, HDDC3, HECTD1, HEPACAM2, HES1, HES2, HES6, HEXIM1, HGFAC, HIF1AN, HIF3A, HJURP, HLA-E, HM13, HMCN1, HMG20B, HNRNPDL, HNRNPH1, HNRNPUL1, HOMER3,
HOOK2, HOXC10, HOXC5, HOXD12, HPS1, HROB, HS1BP3, HSCB, HSD17B14, HSD17B6, HSD3B7, HSH2D, HSP90AB1, HSPB9, HYCC1, IAH1, ICAM4, IDNK, IDUA, IFI16, IFIH1, IFIT2, IFT122, IFT38, IFT46,
IGFBP3, IGFBP4, IL3RA, ILF3, ING5, INHBE, INKA1, INO80D, INPP5E, INTS1, INTS14, INTS15, INTS7, IQGAP2, IRAK1, IRAK2, IRAK3, IRF5, IRF9, IRGC, IRS2, ISCA1, ISCU, ISG20L2, ISLR2,
ITGA10, ITGA4, ITGA8, ITGB6, ITIH1, ITLN1, ITPK1, JAGN1, JRK, JUN, KANSL1, KATNBL1, KAZALD1, KBTBD13, KCNA7, KCNG3, KCNK13, KCNK4, KCTD11, KCTD18, KCTD6, KDELR1, KDM1A, KDM3B, KDM7A,
KEAP1, KHK, KIDINS220, KIF18B, KIF1B, KIF20B, KIF23, KIF26A, KIFAP3, KIFC1, KIFC2, KLC2, KLC3, KLF1, KLF16, KLHDC10, KLHDC9, KLHL11, KLHL24, KLK10, KMT2B, KMT5A, KMT5B, KPNA6, KPTN,
KRTAP10-7, KRTCAP2, LACTBL1, LAMA5, LAMC1, LAMTOR2, LARP1B, LETMD1, LGI4, LGR6, LHX9, LIF, LIMD1, LIMD2, LIMK2, LLGL1, LMBRD1, LMO1, LMTK2, LOC100505767, LOC646862, LPCAT3, LPCAT4, LRIG2, LRP10,
LRP4, LRRC15, LRRC24, LRRC3C, LRRC41, LRRC45, LRRC59, LRRC66, LRRC71, LRRK1, LRRN3, LSM11, LSM2, LSM4, LSMEM1, LSR, LTB, LTB4R2, LTBP2, LTBP4, LYL1, LYRM9, LYZL6, M1AP, M6PR,
MADCAM1, MAFA, MAGIX, MAGT1, MAN2A2, MAN2B1, MAN2B2, MAN2C1, MAP2K1, MAP3K3, MAP3K6, MAP4K5, MAP7, MAPK14, MAPK1IP1L, MAPK3, MAPK9, MAPKAPK3, MAPKAPK5, MAPKBP1, MAPT, MARCHF9, MARCKS, MARCKSL1, MARF1,
MARS1, MAST1, MAT2A, MATCAP1, MATCAP2, MBD4, MC1R, MC5R, MCM3AP, MCM5, MCPH1, MCTP1, MDM2, MEAF6, MEAK7, MED11, MED20, MED23, MED4, MEGF8, MELTF, MEMO1, MESP1, METTL13, METTL17,
METTL21A, METTL25, METTL25B, METTL2A, METTL5, MFAP1, MFSD8, MGST3, MICAL2, MICAL3, MIDN, MIEN1, MIF4GD, MIPEP, MIR129-1, MIR141, MIR143, MIR145, MIR148B, MIR17, MIR18A, MIR191, MIR19A, MIR200C, MIR20A,
MIR24-2, MIR27A, MIR2861, MIR3065, MIR338, MIR375, MIR3960, MIR425, MIR449A, MIR449B, MIR449C, MIR484, MIR615, MIR718, MIR92B, MISO1, MLF2, MLLT1, MLST8, MMAA, MMP17, MND1, MORN3, MPC1, MPND,
MPP2, MRGBP, MRM1, MRM2, MRPL11, MRPL17, MRPL23, MRPL34, MRPL38, MRPL45, MRPL53, MRPL9, MRPS12, MRPS14, MRPS16, MRPS2, MRPS33, MS4A10, MSANTD1, MSH3, MSH4, MSRA, MTERF1, MTF1, MTFMT,
MTFP1, MTHFD1L, MTHFD2, MTHFS, MTMR6, MTMR9, MTRES1, MTRF1L, MTTP, MTX1, MUC1, MUS81, MXD1, MXD3, MYC, MYCL, MYH11, MYL6, MYO1A, MYO1H, MYO3B, MYO7A, MYOG, MYOZ1, MYRF,
N4BP2L2, NABP2, NAE1, NAGPA, NAPRT, NARF, NAT8, NBN, NCBP3, NCEH1, NCK1, NCKAP1, NCKIPSD, NCMAP, NDRG3, NDUFA12, NDUFA13, NDUFA6, NDUFAB1, NDUFAF3, NDUFAF4, NDUFB10, NDUFB7, NDUFC1, NDUFS2,
NDUFV1, NDUFV2, NECAP1, NECAP2, NECTIN2, NEFH, NEK7, NEK8, NEMP1, NEMP2, NES, NEU1, NEUROG2, NFKB2, NFKBIL1, NFX1, NGDN, NGFR, NHEJ1, NHP2, NIBAN3, NIFK, NIPAL3, NIPBL, NIPSNAP2,
NIT2, NKIRAS2, NLE1, NLRX1, NME1, NME6, NME8, NMUR1, NOB1, NOC3L, NOL11, NOL4L, NOL7, NOL9, NOMO1, NONO, NOP10, NOP14, NOP56, NOP9, NOPCHAP1, NOTUM, NPC1, NPDC1, NPFF,
NPL, NPM3, NPR1, NPR2, NR1H3, NR6A1, NRP2, NRXN2, NSFL1C, NSMCE4A, NSUN5, NT5C, NT5C1A, NTN5, NUDT1, NUDT17, NUDT5, NUDT8, NUP133, NUP50, NUS1, NWD1, NXPE4, NXPH1, NYAP1,
OAT, OCEL1, OCM, OCSTAMP, ODF2, ODR4, OGFOD2, OLFML3, OMA1, OR10H5, OR2AG2, OR51M1, OR6S1, ORAI1, OTOS, OTUD3, OVCA2, OXLD1, P2RY13, P2RY6, PABPC1, PABPC4, PAFAH2, PAGR1, PAIP2,
PALM, PAPSS2, PARL, PARP3, PARP9, PATZ1, PAXBP1, PCBP2, PCDH7, PCDHB17P, PCDHB3, PCDHB4, PCDHB6, PCDHB8, PCDHGA11, PCDHGB3, PCDHGB6, PCDHGB7, PCED1A, PCNT, PCP4, PCSK7, PDCD2L, PDK2, PDLIM7,
PDRG1, PDS5A, PDS5B, PDXP, PDZD7, PDZD9, PEAR1, PENK, PEX1, PEX10, PEX26, PEX5, PEX7, PFDN5, PFN1, PGA5, PGAM5, PGGHG, PGM3, PHF1, PHLPP1, PHOSPHO2, PHRF1, PHYH, PHYKPL,
PIDD1, PIERCE1, PIEZO1, PIGC, PIGO, PIGV, PIGY, PIGZ, PIH1D1, PIM1, PIM2, PINK1, PINLYP, PINX1, PIP5K1C, PIP5KL1, PITPNC1, PITPNM1, PKLR, PKN3, PLBD2, PLCB3, PLCD3, PLCL1, PLEC,
PLEKHB1, PLEKHG2, PLEKHG5, PLEKHO2, PLIN3, PLK4, PLPP2, PLPP5, PLRG1, PLXDC1, PLXNA2, PLXNC1, PMM1, PMPCB, PNISR, PNP, POLA2, POLD1, POLD2, POLE, POLE2, POLM, POLR1F, POLR2C, POLR2F,
POLR2H, POLR2I, POLR2J, POLR3A, POLR3E, POM121, POMK, POP5, POP7, POU2F2, PPA2, PPARD, PPDPF, PPFIA3, PPFIA4, PPIF, PPM1F, PPM1G, PPM1J, PPM1N, PPOX, PPP1R13L, PPP1R14A, PPP1R9B, PPP2CB,
PPP2R2D, PPP3R1, PPP4R3B, PPP5C, PPP6R2, PPRC1, PPY, PRADC1, PRCP, PRDX1, PRELID1, PRKAB1, PRKAG1, PRMT2IP, PRMT3, PRMT9, PRND, PRODH2, PRPF18, PRPH, PRPSAP1, PRRC2A, PRSS41, PRSS56, PRSS57,
PSMA1, PSMB4, PSMC3IP, PSMC4, PSMC6, PSMD1, PSMD6, PSMG2, PSMG3, PSORS1C2, PSTK, PTGDR2, PTGES2, PTGR1, PTK2B, PTMA, PTMS, PTP4A2, PTPN2, PTPN7, PTPRE, PTPRF, PTPRU, PTPRVP, PTS,
PTTG1, PUF60, PXMP2, PXN, PYCARD, PYCR3, PYM1, PYROXD1, QSER1, QTRT1, QTRT2, R3HCC1, RAB12, RAB13, RAB24, RAB27A, RAB2B, RAB32, RAB37, RAB3IP, RAB5IF, RABAC1, RABGGTA, RAC3, RACK1,
RAD51AP1, RAD51D, RAE1, RAI1, RALGAPB, RALGDS, RAPGEF1, RARS1, RASA4, RASAL1, RASD1, RASGEF1C, RASGRP2, RASL10A, RASL11A, RASSF5, RBAK, RBIS, RBM15B, RBM17, RBM28, RBM45, RBM48, RBM4B, RBPJL,
RBPMS, RCC1, RCC2, RCOR1, RCOR2, RDH10, RDH11, RELT, REPS1, RETREG2, REV1, REX1BD, REXO1, RFC2, RFC3, RFC5, RFFL, RFWD3, RFX7, RGS3, RHBDD2, RHBDF2, RHOC, RHOF, RHOG,
RHOT1, RILP, RIMBP3, RIN1, RINT1, RIPOR3, RMC1, RMND5A, RMND5B, RMP64, RNASEL, RND2, RNF126, RNF139, RNF14, RNF214, RNF215, RNF216, RNF41, RNF43, RNF8, RNPEPL1, RPGR, RPGRIP1L, RPL10A,
RPL11, RPL13A, RPL18A, RPL26, RPL27, RPL32, RPL36, RPL36A, RPL37, RPL38, RPL41, RPL5, RPL7, RPL7L1, RPL8, RPLP0, RPLP1, RPP14, RPP21, RPP25L, RPP30, RPS14, RPS17, RPS26, RPS29,
RPS3A, RPS4X, RPS5, RRAGA, RRBP1, RRH, RRM2, RRP1, RRP9, RRS1, RSAD1, RSF1, RSPH6A, RTCA, RTN2, RTN4, RTN4RL1, RUBCNL, RUFY2, RUFY4, RUVBL2, RWDD2A, RWDD2B, RWDD3, RXFP3,
RYR1, S100A14, S100A7A, S1PR4, SAA3P, SAAL1, SACK1D, SACK1E, SACK1H, SAMD1, SAMD4B, SAMD9L, SAP25, SARS2, SBF1, SCAF11, SCAF8, SCAI, SCAP, SCARA5, SCARNA2, SCD5, SCGB1C1, SCN3A, SCN5A,
SCNN1G, SCO2, SCPEP1, SCRN2, SDAD1, SDF2L1, SDF4, SDHAF2, SEC14L1, SEC14L5, SEC24C, SEC31B, SECISBP2, SELENOI, SEMA4C, SENP3, SERPINB1, SERPINB9, SERTAD3, SF3A3, SF3B2, SFN, SFPQ, SFXN3, SH2D4B,
SH3BP1, SH3BP5, SH3GL1, SH3GLB1, SIK1, SIK2, SIK3, SIRT7, SIX5, SLC10A4, SLC12A3, SLC12A9, SLC16A14, SLC17A7, SLC25A1, SLC25A22, SLC25A23, SLC25A28, SLC25A34, SLC25A35, SLC25A37, SLC25A38, SLC25A45, SLC25A5, SLC26A6,
SLC2A4, SLC30A1, SLC30A5, SLC33A2, SLC35B1, SLC35B2, SLC35E4, SLC36A1, SLC39A13, SLC39A9, SLC41A3, SLC43A2, SLC44A4, SLC48A1, SLC4A9, SLC52A2, SLC52A3, SLC5A5, SLC5A8, SLC66A1, SLC6A4, SLC6A8, SLC9A1, SLC9A4, SLCO2B1,
SLCO5A1, SLFN12, SLITRK5, SLX1B, SLX9, SMAP2, SMARCD1, SMC3, SMCO1, SMIM1, SMIM12, SMIM13, SMIM5, SMIM8, SMOC1, SMPD4, SNAI1, SNAPC5, SNAPIN, SNCG, SNHG12, SNHG7, SNORA16A, SNORA17A, SNORA17B,
SNORA44, SNORA61, SNORA7A, SNORD110, SNORD15B, SNORD1C, SNORD32A, SNORD37, SNORD52, SNORD82, SNORD83B, SNORD93, SNORD95, SNORD96A, SNORD99, SNRNP25, SNRPD1, SNRPE, SNX15, SNX17, SNX19, SNX22, SOCS1, SOCS2, SOCS3,
SORCS2, SOX6, SPAG1, SPAG7, SPART, SPATA20, SPATA33, SPC24, SPNS1, SPR, SPRED1, SPRY1, SPRYD4, SPSB2, SRCIN1, SRD5A3, SRP9, SSH2, ST6GALNAC6, STAG1, STAG2, STAT6, STIM1, STK11, STK4,
STOML1, STPG1, STRA13, STRA8, STUM, STX3, STXBP3, SUDS3, SUFU, SUMO3, SUOX, SUPT16H, SWAP70, SWI5, SYNGR1, SYNGR2, SYPL1, SYT8, TAAR9, TAB1, TAF1C, TAFA2, TAGLN, TAMM41, TANGO2,
TANGO6, TAP2, TAPBP, TAS1R1, TASP1, TBC1D21, TBC1D7, TBC1D9B, TBCB, TBCC, TBX6, TCAF2, TCAM1P, TCEA2, TCERG1, TCHP, TCP11, TCTN1, TCTN3, TDRD12, TEDC1, TEKT4, TELO2, TENT5A, TENT5B,
TESK1, TESK2, TEX2, TEX22, TEX261, TEX264, TFAP4, TFEB, TGFA, TGFB1, TGFB1I1, TGFB3, TGM2, THAP11, THBS3, THCYTX, THUMPD2, TIAL1, TIGD2, TIMCC, TIMELESS, TIMM21, TIMM22, TINF2, TIPE2,
TIRAP, TJP3, TK1, TKFC, TLCD1, TLR1, TLR6, TM2D2, TM4SF5, TM7SF2, TMC8, TMCC2, TMED4, TMEM106C, TMEM11, TMEM134, TMEM141, TMEM14A, TMEM163, TMEM167B, TMEM170A, TMEM191C, TMEM201, TMEM220, TMEM232,
TMEM260, TMEM267, TMEM270, TMEM278, TMEM44, TMEM50A, TMEM62, TMEM82, TMEM87B, TMEM92, TMEM95, TMOD4, TMPRSS9, TMTC2, TMTC4, TNFAIP3, TNK2, TNNI3, TNNT3, TNS1, TOMM40L, TONSL, TOP1MT, TOR1AIP1, TOR1AIP2,
TOR2A, TOX4, TP53, TP53RK, TPD52L1, TPD52L2, TPGS1, TPH2, TPR, TPRG1L, TPRKB, TRAF5, TRAF7, TRAM1, TRAPPC3, TRAPPC3L, TRAPPC5, TREX1, TRIB3, TRIM14, TRIM31, TRIM46, TRIM50, TRIM6-TRIM34, TRIM69,
TRIP10, TRIP6, TRMO, TRMT10A, TRPC4AP, TRPM5, TRPV2, TRRAP, TSC1, TSC22D2, TSEN2, TSEN54, TSFM, TSHR, TSLIG3B, TSPAN1, TSPAN18, TSPOAP1, TSPYL1, TSSK6, TSTD3P, TTC19, TTC5, TTC7B, TTC9B,
TTLL4, TTLL6, TTYH1, TWSG1, TYRO3, TYW3, U2AF2, UBA2, UBB, UBE2E3, UBE2F, UBE2L6, UBE2Q1, UBE2T, UBE3D, UBE4A, UBQLN4, UBR3, UBR7, UCHL3, UCK1, UCKL1, UNC45A, UNC5CL, UPF3A,
UPK1A, UPK2, UQCRC1, UQCRC2, UQCRH, URAD, USB1, USF2, USH1G, USP2, USP22, USP42, UTP25, UTP3, UTP6, VAMP5, VARS2, VAT1, VAV2, VEGFA, VIPAS39, VKORC1, VMO1, VPS16, VPS18,
VPS26A, VPS35L, VPS36, VPS37D, VPS4A, VPS50, VTI1A, WBP2, WDFY2, WDR18, WDR37, WDR38, WDR41, WDR5, WDR70, WDR76, WEE2, WFDC9, WFIKKN1, WIF1, WNK1, WNT7A, WNT7B, WRAP53, WSB2,
WWOX, XTBD1, XYLB, YBEY, YBX2, YDJC, YIF1A, YJU2, YTHDF2, ZBTB33, ZBTB34, ZBTB39, ZBTB45, ZBTB48, ZC2HC1A, ZC2HC1C, ZC3H10, ZC3H14, ZC3H7A, ZCCHC4, ZDHHC18, ZDHHC22, ZDHHC6, ZFP91, ZFTA,
ZFTRAF1, ZMYM2, ZMYM5, ZMYND10, ZNF219, ZNF251, ZNF3, ZNF319, ZNF341, ZNF398, ZNF444, ZNF560, ZNF593, ZNF638, ZNF639, ZNF746, ZNF761, ZNF764, ZNF786, ZNF821, ZNF830, ZNG1A, ZNRF1, ZPBP, ZSWIM7,
ZYX, ZZZ3
